S-(hydroxymethyl)glutathione dehydrogenase (NADP+) activity
Macaca mulatta, Gene Ontology annotations

Catalysis of the reaction: S-(hydroxymethyl)glutathione + NADP+ = S-formylglutathione + NADPH + H+.

Identifier: GO:0106321
Parent terms: is a S-(hydroxymethyl)glutathione dehydrogenase [NAD(P)+] activity
Aspect: molecular function
Evidence codes: IEA electronic annotation

Genes annotated directly (1):
- ADH5 (alcohol dehydrogenase 5 (class III), chi polypeptide): enables, IEA
